microRNA set: Tes
Species: Mus musculus
Database: miEAA, miRTarBase mature

microRNAs (4):
mmu-miR-335-3p, mmu-miR-3472, mmu-miR-883a-3p, mmu-miR-883b-3p
